REST SKNSH HG19
Homo sapiens, ChEA3, ENCODE ChIP-seq library

Content: genes bound by the factor in one ENCODE ChIP-seq experiment

Putative targets (1539):
USP15, COPS6, FADS1, ID2, ANKRD46, FRA10AC1, TMEM18, RDH14, SLC7A5P2, PRKAB1, RPS27, KLHL12, PBLD, MRPL49, NUDT4B, RPL35, PKIG, NAT10, TTC4, SLIRP, HOXD8, ZNF333, TRIP4, MRPL19, FAF2,
LSM7, DBT, GPCPD1, SLC7A5P1, PLEKHM3, POMP, MCU, CDCA5, PPP4R3B, ZNF227, PMPCA, EXOSC2, FAM43A, POMZP3, ILK, TRAPPC8, VWA8, UNC50, GAD2, TUBB6, ZNF35, ARL4D, C1D, TRAPPC12, ZNF461,
KLLN, HUS1, HIRA, TMEM131, EIF2AK1, NKTR, BLOC1S6, ZNF121, VAMP1, AP2S1, AVL9, KCTD3, PPWD1, SAE1, RAD50, KLHDC2, MRPS10, CFL1P1, LIPT1, DCAF10, FANCD2, LHFPL5, DNAJC11, MRPL51, SUMF1,
CITED2, PPP6C, WASHC5, MRPS16, SDSL, STX16-NPEPL1, HSPH1, TEKT4P2, MRPL10, ELP3, ARPC1A, INTS5, NUDT6, FAM3C, RNF6, RPL7L1, NME1-NME2, ANXA2, PSMD7, TMEM68, CSKMT, SEPTIN11, DDX6, KCTD5, DIDO1,
SHF, MKNK2, DCP1B, TUBA1A, DNAJC25-GNG10, ZNF239, STEAP2, MRPS35, BEX4, SNAR-A3, SEC14L5, NOCT, ZNF34, TBC1D14, TAF1, RPS21, EPRS1, ADAMTSL1, RPL7, FASTK, RPS6, SNHG7, DHTKD1, NOP2, GNAI3,
ANKS3, KIF15, KCNK3, SNAR-A5, METTL2A, ZNF770, RPAP2, ITGA6, OPA1, ETNK1, CTNNB1, GTF2F2, MNAT1, FTL, JADE2, RPL8, TNKS2, TPRKB, RLF, NUDCD3, UBL5, ADAMTS1, MRPS34, ZNF197, NFKBIA,
ZC3H15, UBE2G1, TCHP, SEC62, HMGXB4, NAA38, SLC39A6, NRBF2, NGRN, NIF3L1, KDELR2, ACTN1, MRPS31, RPS16, FBXO22, WRAP53, SPARC, TBC1D15, STAG3L3, PTCD2, APTX, CENPBD1P, BRAP, RPL10A, DDX41,
STRADA, PHOX2A, NECAP2, LRCH3, TNFRSF12A, PDCD6IP, RPL30, WASH7P, TRAPPC2L, TMEM9B, RAP2B, RPS15, SNRPA1, DCBLD2, USP38, HPD, POLR2J3, PPM1G, BTG1, PDIA4, NOL7, CIAPIN1, SSR1, CLSPN, CCDC83,
ERLEC1, TACO1, RAF1, COPB1, PSMA2, PIP4K2B, EIF2B4, HMGCL, PXK, OVCA2, CBX4, SMIM26, ANKHD1-EIF4EBP3, CYB5B, RAB33B, EME2, ZNF800, RFK, RPAP1, AFG2A, FASN, SEPTIN7P2, VSIG10, UTP14A, ANKRD13C,
GLYR1, EDN1, IFT38, H4C15, TMEM203, KRR1, DEF8, KCNJ2, ATG16L1, RAI14, OCRL, RNF34, ACTG1, LRIF1, SNAR-A11, EMG1, H2BC26, SPA17, MACROD1, DCUN1D5, PJVK, RPL28, PMPCB, EBPL, UMPS,
DIS3L2, ZNF326, COASY, ATL2, NDUFS1, FSCN1, PTDSS1, SNHG8, IER3IP1, RHOB, TMEM116, KPNA2, BRF2, SUMO2, ABHD13, FAM114A2, DYRK3, KLHL7, SNHG6, TIMM8B, ANKFY1, H2BC17, IQGAP1, TPD52L2, BBS10,
ATRN, PRECSIT, JPX, UHRF1, UBB, IMPACT, CCDC13, FUZ, VCPKMT, NOLC1, LUC7L3, SMCR8, BOD1L1, PSMC1, SMC1A, HPCAL4, UTP25, YIPF3, TUFT1, NF1, ZMYND12, VPS37A, ADPRS, NUF2, TIMP2,
PGD, GLOD4, EIF3E, LRRC8D, CD274, KLHL27, RNASEH1, VAMP2, SLC1A4, MIR21, BTG2, CCZ1, CACNA2D1, GLYCTK, KRTAP4-5, DBNL, PNRC1, PARG, KRTAP4-7, GNB1, PDS5B, NXF1, ACP2, ATP5MF-PTCD1, DNAJC9,
TRIAP1, TAF1B, PSIP1, LONP1, LGR5, SNAR-A8, SIRAL1, GNPDA1, SEPTIN7, GATAD1, YLPM1, SF3B5, SLC35B1, KIAA1143, RANBP2, SMG8, COQ9, GNPAT, CCND1, MRPS27, CDC37L1, NDUFB10, EXOC5, RND3, NPLOC4,
METAP2, SNRPE, H3C3, SEC61G, TIMM22, POLR3G, SOCS3, WARS2, CYC1, LRRC40, ARL6IP1, MRPL58, UBOX5, CMTR1, FBXO28, FAM86B1, NFE2L2, DDIT4, GEMIN6, MKKS, YY1AP1, ICE2, IPO9, ERLIN1, CDC42,
SMAD1, SNRNP200, DSTYK, TAF13, SAP30BP, NLE1, ZMAT2, FN3KRP, ZNF253, LUZP1, H2AC12, EPG5, ODC1, AHI1-DT, GALNT10, LACTB2, GEMIN5, MCEE, POP7, GFER, WASF2, COMMD10, MRPL12, MDH2, NOP56,
GLRX3, WDR31, PMS2, TAF11, SASS6, AAGAB, APBB2, BCL2L13, SNX3, CABYR, VMA12, SRSF5, SNAR-A6, CGRRF1, CEP350, MYL6B, MED17, HIF1A, RPS28, CHCHD7, CHRNB2, TNC, PCID2, VPS36, EPAS1,
UTP11, SURF4, POR, H2AC18, DYNLT2, MRPL47, ETAA1, FEM1B, PTCD1, NSUN5P1, ALKBH3, HSP90AB1, MAGOHB, SMC5, THUMPD3, RPS17, LYPLA2, PPDPF, BAIAP2, BOLA3, MRPL9, GTF2B, NOL11, TOMM5, CNBP,
ARL4C, API5, ZNF107, LAMTOR2, ATP13A1, SLC8A2, KIF9, PALB2, IPPK, FBXW2, SNAR-A10, SRSF11, TPT1, ATG14, TERF2, MMAA, GTPBP10, FKBP1A, PSMD9, HNRNPA1P10, RPS2, LRCH4, IL9, TXLNG, UNC13A,
CUEDC2, WASHC2C, GRIPAP1, GATA3, UTP3, NKAPP1, MTERF1, CALM1, SCARNA2, SEC31A, TMSB10, BMS1P4, ERRFI1, POP4, CLCF1, CBX1, NDUFA9, PIGY, PPP2CB, BET1L, CNTLN, PBK, ZNF138, NABP2, SBDS,
GPATCH2, CALB1, TUBGCP3, RBM39, HRH3, FLNB, UNC5B, RABEP1, MIR4674, TKFC, ZNF830, B2M, RBBP6, SDHC, NBAS, RARS1, CAD, EIF3B, IGHMBP2, BNIP1, ATIC, POLR1C, DNAJC27-AS1, AURKB, YAE1,
ACSF3, HNRNPAB, SIRT1, RANBP6, MAD2L1, CPSF1, AMOTL2, COPS7B, S100PBP, EFCAB7, RPL26L1, SP3, PLCXD2, TNFAIP8, LYPLAL1, S100A2, EHD1, ZC3H6, HIC1, PLBD2, ZNF271P, RABGGTA, PPID, SERPINE1, TXNDC12,
WDR53, XTBD1, ZSCAN16, RPL27, FIBP, ADAT2, AARS2, MRPL15, TUBB2A, THSD1P1, AP4E1, FOS, PARL, SNF8, FNBP1L, VIP, TBX20, TRIM28, FGF14-IT1, GOLGA5, HNRNPH3, FABP5P3, ZNF737, GET3, GTF2IRD2B,
ACOT8, ZNF212, ACSL3, PMM2, LINC00240, RGMB, XIST, MRPS18C, RAD1, MAN1A1, PUS1, CCNA2, ZC3HAV1L, GBA1LP, OFD1, GINS3, VMP1, POLR2C, FSIP1, G3BP1, RFC3, PTCD3, BDP1, CDK5RAP1, TMEM41A,
RNF114, RPLP0, AHSA2P, UFL1, SLC12A4, COMMD9, INO80C, IPO4, ALDOA, LIG4, PABPC1, TTC27, SSNA1, EIF1AD, CTR9, PSMB7, ANAPC2, DDI2, FZD1, ZBTB10, CRBN, ATXN7L1, ZNF503, MGAT2, SDCBP,
BTF3, B4GALT7, ZNF565, ZSCAN12, SNX17, SBNO2, RBM28, RPL22L1, DNAJC27, RRP36, CPEB4, SNRNP27, CSRNP2, NRF1, RPL13, ARV1, MDM4, SCNM1, WDR70, FASTKD5, WDR48, ASF1A, SLC25A16, MAN2A1, NCSTN,
KHDRBS1, SYNRG, USP36, EIF2B1, MBTPS2, RRAGA, HIF1AN, BBS4, GOLGA7B, AMACR, TRMT10C, ASPH, ZNF746, EDC4, EXOC7, MYO18A, IBA57, SCFD1, PABPC4, GTF2H2, WASHC2A, RPS8, AP1S1, SENP6, SLC35A3,
CDKAL1, RPL31, SDHD, EIPR1, CYB561A3, INO80D, RPL19, NFASC, STK17A, GTF3C6, RIC1, NOM1, MRPL21, VTRNA1-1, ARSJ, APOLD1, MARCKSL1, APAF1, RPP14, RBM45, ENTR1, TEAD2, MRPL39, FASTKD4, GAPDH,
CREM, DUSP12, CPLX3, CNP, PRKAG1, PLAGL2, PAK4, ZNF766, RRP15, RAD23A, CTNND1, TBC1D22B, PPCDC, APOOL, PPP1R8, ZNF786, PET117, CDK6, KAT5, VPS29, TSLIG3B, STAT1, LINC00467, OTUD7B, TATDN3,
TSLIG1, H4C16, ARL8B, LRRC24, LEO1, RPL14, DPH1, ZNF784, RUVBL2, COQ4, LMNA, THOC5, SAAL1, SOX9, DDX51, NEURL2, SF3A3, EIF2B3, RBM43, ATP6V1G2, TMEM35A, GFM1, COQ3, JRK, CCZ1B,
TAGLN2, ZNF202, SAP30, BZW2, ANKRD40, ZNF512, GATC, RBM8A, MANEAL, ABCB7, GUSBP4, RNU4ATAC, SIX5, EIF4EBP2, SLC38A12, BAG3, RABGEF1, H1-10-AS1, MRPL38, SYN1, NCAM1, FNDC3B, COPS7A, RMND5A, PPME1,
RPL7A, COL1A1, SAR1A, YRDC, NOC3L, CLNS1A, SNAR-A9, CCDC40, ATR, GPR39, GNAI2, POLR2L, RPUSD4, SNHG11, ZNHIT1, ZNHIT3, ALG8, MEF2A, SNAR-A2, SNAR-A4, MICU1, HEATR5A, UBE3B, ZNF621, TRIP11,
NHP2, RGL2, TSEN15, CCDC57, SIX1, TMEM101, TRMT11, SNHG15, POLR3A, ERCC5, LGALS3BP, TSC22D4, SLC25A51, MRPL27, SDHAF2, MRPS33, ACAD9, ZNF425, MAP3K4, TATDN1, GNG5, DICER1-AS1, EIF4G1, STXBP3, PIGL,
COMMD1, TCF12, ABHD17A, BCL7A, HNRNPM, H3-3A, STX18-AS1, CAPNS1, RHOT2, TPP2, MPHOSPH10, SREK1IP1, CWF19L1, KRCC1, PHB2, DGUOK, TOMM7, RPS11, SYNPO2, PRRC2C, POLR2K, MAB21L1, GORAB, RIMKLB, EMC1,
DMWD, NHERF1, UBR5, SUPT5H, SNHG5, NUP133, EIF5, HARS2, BUD13, GPBP1, GGA2, MT2A, CARF, SMG7-AS1, KCNS2, BABAM1, CWC22, MIR320A, LENG1, NME1, SAR1B, NOL10, NDUFA7, ITGB1, SNAPC5,
ZNF689, UBR4, LRRFIP2, PTPRN2, DBF4B, EIF3L, ZNF263, MCRS1, WASHC4, AMD1, CAVIN1, COG8, ZNF7, POLH, STYXL1, RNASEH1-DT, USP1, DCAF12, DGAT1, H4C13, KCNQ1OT1, ANAPC11, CUL3, TTC8, NDUFS4,
MRPL20, VDAC3, HNRNPA0, ABR, SRSF1, DAP3, TMEM126B, FBXL9P, DDX39B, TMEM39A, PLEKHJ1, IPO11, INTS12, DERA, BIRC5, CWC25, FOXN4, H2BC9, MIR181A2HG, GEMIN7, GRSF1, MIR4515, ZNF767P, AP5M1, FSTL5,
EEF1AKMT2, KDM3A, ORC5, VIRMA, MCCC1, GLI4, ZSCAN9, CYP4V2, ATP5MF, DRG2, MIR3928, SIKE1, ZNF160, PKM, ATP23, CASP3, MPV17, ZKSCAN4, GADD45B, H6PD, TOP3B, SLC35A5, PSMD4, TLE4, WDR12,
ETS2, DNAJC25, AQR, RINT1, CKAP5, METTL5, SP100, IPO7, AHI1, BBS1, TMEM79, CFAP97, NDUFAF1, EIF3A, APPL2, MAPK8IP1, UBA3, RBM33, LONP2, MFAP3, MRPL33, H2BC10, CPNE1, TARS1, RPS3,
CCT6A, ATG4B, MIR1539, THBS1, FAM86DP, TEX10, TMEM94, TBCD, DPP8, WSB1, MIR1538, CHMP1B, GLRA1, PPP3CC, LHX3, MTF2, NIT1, ZCCHC4, TIFA, MRPS14, POLR2J4, EME1, NLRX1, MRPL3, THADA,
ERI2, TMEM39B, TJAP1, MIR4519, TBC1D19, YME1L1, IRF1, MTERF4, FAHD1, RPL11, CKS2, CCAR2, LTO1, HAND2, GRPEL2, MBLAC2, DPYD, YKT6, POLR3D, DISP2, COMMD4, DUS1L, ZKSCAN1, TUT1, EXOSC6,
HARS1, FBF1, TIGD1, TFPT, TET1, RSAD1, ASNSD1, UBXN1, RPL22, ZNF629, METTL22, PRPF38B, RBM12, FAM86EP, RNF7, SCGN, TRPC7, CASC2, DPM1, NUDT4, COX10, MOSPD1, SMARCC2, DCP1A, RAC1,
SURF1, TANGO6, COA5, SNX19, SNX13, ALG5, NDUFS5, UBE2Z, CCT6B, SLC30A6, AKAP9, GOSR1, RIPK2, AREL1, UNC45A, PFN1, CHN1, IER5L, ZNF317, SLC25A4, DNAJB1, GALE, TBCB, RNF185, ZBTB37,
TRMT6, BCL2L2, RPS20, TPGS1, TUBB4B, PPIH, PCF11, KDM5B, DCTN5, MCM2, UCHL1, PIGG, CHSY1, SPTBN1, ZNHIT6, VPS33A, RSRC1, EIF3G, LSM6, GNPTG, VTRNA1-2, GOLPH3, GMPPA, GDF15, TARDBP,
RPLP1, PRXL2B, SLC7A6OS, MRPS21, PAM, KLF10, MYSM1, FRS3, ZNF205, ADM, BIRC2, CAPRIN1, GPATCH3, NDUFA13, WDR35, OMA1, RPS14, AIMP2, USPL1, BRMS1, KDM2A, ACBD3, PON2, FKBP1A-SDCBP2, ZDHHC4,
NOP16, PTRH2, ALG1, RPL9, PKN2, AP2B1, ATP1B1, DET1, INTS1, NSMCE2, TSC1, MRPL32, PHAX, SUB1, CCDC88A, SRP72, TCTN3, MRPS17, GFM2, ZCCHC10, TAOK3, NUP188, HEATR1, POLR1H, METRNL,
PSMG3, KRTCAP2, NSUN5, COQ5, G6PC3, PTEN, TAF12, ZNF696, SELENOT, GTF2H2B, SCYL3, CPSF6, RIF1, LRRC59, MYBL1, PDE4DIP, NDUFS3, TMEM120A, RCE1, HRH1, NCOR1, NAA20, OAZ1, RAB28, SNAR-A1,
UBL7, NT5DC3, DMAP1, DDX18, H4C5, YWHAH, TPM1, SFPQ, MLLT10, VASP, DNTTIP2, WDR75, TMBIM6, DDR2, PEX19, BLOC1S1, NAGPA, NSL1, NDUFAB1, RNF216, NDOR1, FKTN, PHF21A, STX18, SDAD1,
MDC1, DNM3OS, CDC16, TIMM23, MEFV, ZNF24, SEC23IP, MIR3615, SNHG1, RFT1, TM2D3, SACM1L, SNAR-A14, TINF2, TAMM41, ATRIP, PSMG3-AS1, TTC14, DPYSL3, SMG5, SBDSP1, PCBP1-AS1, STAMBPL1, R3HCC1, TRMT1,
PSMD3, HAGH, CCDC121, QTRT1, FRS2, ARF6, THAP1, NUP155, ZMYM5, MRPL54, CISH, SPNS1, NOA1, TPH2, RPS9, JMJD6, PPP1R15A, HSPB1, TPRN, CACYBP, VPS28, MIR611, VPS33B, USP4, SMU1,
ABHD12, LRP6, KITLG, RGS2, H2AX, PAK2, ANKRD13C-DT, RPL38, GNL3, COL3A1, BLOC1S2, TCP1, EZR, PLOD3, NOC4L, SF3B2, PFDN2, ACAD10, RPRD1B, NELFB, GANAB, GADD45GIP1, CCNG2, ZNF148, WDHD1,
DDX47, DNAJC8, RPTOR, POLR1F, YIPF2, INTS4P2, TSFM, SURF6, SOCS4, MELK, CHERP, ZNF594, TFAP4, CCN2, DHX40, GET4, FAU, SPTAN1, XPO1, MARCKS, MRPL35, ZNF442, CDK12, PRSS23, DNAAF5,
TSG101, ZNF341, POLD3, RB1CC1, EFNB1, NR6A1, RPS25, USE1, STX16, KANSL3, ITGAV, FYRD1, PXT1, MAML1, ATP6V1B2, NSUN5P2, CNTNAP5, ABTB2, OST4, FKBP10, LRRIQ1, ACTN4, H4C9, DLGAP1-AS1, H1-10,
MTHFD2, H3P6, NOP58, ALG11, ZDHHC1, RPL37A, FARSA, YBEY, ANKHD1, KLHL18, HNRNPA1L2, KHDC4, PHLDA3, RPN1, CREB3, MRPL44, CCT4, CENPH, TTI1, SRP68, FCF1, AGPS, UBR3, CTSC, CIAO2B,
VWA5A, KPNB1, CORO1C, TNPO1, RNF123, ALKBH1, GINS1, ASH2L, MRPL22, NAMPT, RRP8, NUDT1, STRIP1, PDCD6, NUP85, BECN1, PTPRG, NEK7, ZFYVE26, ID1, CSTF3, LAP3, COMMD2, CNOT7, RAD9B,
SESN2, BCL2L2-PABPN1, PMAIP1, PTAR1, MYH9, ZNF785, SURF2, GTF2H2C, ABT1, TTC9B, ABCA17P, NSG2, RPL13AP5, ASL, SPCS2, NUP54, NMNAT1, VPS37D, TTC31, CSDE1, MSRB2, ADPGK, USP22, METTL2B, PGBD1,
ERLIN2, NUP214, RPL13A, SH3GLB1, ALG10B, EMC6, IDH3B, KLHL20, KLHL11, BAZ1B, LSG1, PPP1R3C, SLC38A6, CD63, SYP, SMARCD1, NR1D1, GOLGA1, METTL23, CFAP65, TCEA1, SLC38A10, QRICH1, PRKRIP1, KBTBD4,
PDS5A, MIR1181, ASPSCR1, XRRA1, PPM1B, LRRC27, RAB6A, EIF3M, MIF4GD, RPP40, MED4, REPIN1, CHMP6, RYR1, GGCX, ZNF23, MED18, ULK2, NOP10, RPS15A, RFWD3, PSMD5, NUP35, SPAG7, EEF2,
ATF6, LEMD3, USP30, RPL12, SNAR-A7, POLR3C, ZNF3, CCDC25, SETDB1, VSTM2A, GUF1, POLDIP2, NUFIP2, TRIB1, TOR1AIP2, MED23, CES2, ANKRD13A, METTL18, OBI1, TTC32, ARFIP1, SNTB2, CCT7, ATXN2,
TWIST1, RPL5, PRP4K, VPS25, SCAF8, SLC16A1, NUP205, GGACT, PRMT7, FITM2, ITSN2, DCLRE1B, PDLIM7, OSBPL7, MRPS28, HSF2BP, MYL12B, TEFM, LDHB, NT5E, MAN2C1, NDUFB9, ARIH1, ACTR6, FGF5,
ZNF292, GUSBP1, BOLA3-DT, AGO3, BANF1, TAF15, CIAO3, ZNF394, PHTF2, CEBPZ, ATP1A1-AS1, MRM2, BCAR3, WASHC2EP, PTMS, AKAP10, ZNF350, VPS4A, SLC60A2, CALCOCO2, EMC3, WASH5P, PDAP1, NT5C2, ENAH,
ZNF655, PPP2R3B, PIGO, TMEM69, FTH1, H3C11, SUV39H2, RMND5B, TPK1, KIAA0319L, PSMB6, NEMF, RPS7, ZSWIM6
